Organism: Mus musculus
Source: Mouse Genome Informatics, Mammalian Phenotype annotations of single-gene genotypes

Genes whose perturbation gives this phenotype (19):
- Abcc3 (ATP-binding cassette, sub-family C member 3): Abcc3<tm1Bor>/Abcc3<tm1Bor> PMID:15886284
- Bdkrb1 (bradykinin receptor, beta 1): Bdkrb1<tm1Bdr>/Bdkrb1<tm1Bdr> PMID:10859349
- Cacna1b (calcium channel, voltage-dependent, N type, alpha 1B subunit): Cacna1b<tm2.1Dili>/Cacna1b<tm2.1Dili> PMID:20852623
- Camk4 (calcium/calmodulin-dependent protein kinase IV): Camk4<tm1Tch>/Camk4<tm1Tch> PMID:16630062
- Chrm2 (cholinergic receptor, muscarinic 2, cardiac): Chrm2<tm1Jwe>/Chrm2<tm1Jwe> PMID:9990086
- Chrna4 (cholinergic receptor, nicotinic, alpha polypeptide 4): Chrna4<tm1Jpc>/Chrna4<tm1Jpc> PMID:10235262
- Chrnb2 (cholinergic receptor nicotinic beta 2 subunit): Chrnb2<tm1Jpc>/Chrnb2<tm1Jpc> PMID:10235262
- Gnaz (guanine nucleotide binding protein, alpha z subunit): Gnaz<tm1Iah>/Gnaz<tm1Iah> PMID:15033343; Gnaz<tm1Lfb>/Gnaz<tm1Lfb> PMID:10954748
- Grin2a (glutamate receptor, ionotropic, NMDA2A (epsilon 1)): Grin2a<tm1.1Ppao>/Grin2a<tm1.1Ppao> PMID:21725314
- Il6 (interleukin 6): Il6<tm1Poli>/Il6<tm1Poli> PMID:10215902
- Kcna1 (potassium voltage-gated channel, shaker-related subfamily, member 1): Kcna1<tm1Tem>/Kcna1<tm1Tem> PMID:9718989
- Mgll (monoglyceride lipase): Mgll<Gt(OST113734)Lex>/Mgll<Gt(OST113734)Lex> PMID:20729846
- Ntsr1 (neurotensin receptor 1): Ntsr1<tm2Dgen>/Ntsr1<tm2Dgen> PMID:11752130
- Oprk1 (opioid receptor, kappa 1): Oprk1<tm1Jep>/Oprk1<tm1Jep> PMID:16672569; Oprk1<tm1.2Waca>/Oprk1<tm1.2Waca> PMID:23446450
- Oprl1 (opioid receptor-like 1): Oprl1<tm1Hta>/Oprl1<tm1Hta> PMID:9660760
- Oprm1 (opioid receptor, mu 1): Oprm1<tm1Loh>/Oprm1<tm1Loh> PMID:9555078; Oprm1<tm1Loh>/Oprm1<+> PMID:9555078; Oprm1<tm1Yxp>/Oprm1<tm1Yxp> PMID:19273844; 3 more
- Pdyn (prodynorphin): Pdyn<tm1Zim>/Pdyn<tm1Zim> PMID:11717384
- Pm20d1 (peptidase M20 domain containing 1): Pm20d1<em1Brsp>/Pm20d1<em1Brsp> PMID:29967167
- Tamalin (trafficking regulator and scaffold protein tamalin): Tamalin<tm1.1Nak>/Tamalin<tm1.1Nak> PMID:17766434

Phenotype: decreased chemically-elicited antinociception
less than the normal analgesic effect of chemical substances
Identifier: MP:0001982
Synonyms: reduced chemically-elicited antinociception; reduced chemically-induced analgesia
Parent terms: is a abnormal chemically-elicited antinociception
